Organism: Homo sapiens
Source: GeneSigDB
Tissue: Stem Cell
Study organism: Human
Platform: affy_HG-U95Av2
Source paper: PMID 16288009, Table31

Genes (21):
- AGPAT1 (1-acylglycerol-3-phosphate O-acyltransferase 1)
- ANKRD34C (ankyrin repeat domain 34C)
- BASP1 (brain abundant membrane attached signal protein 1)
- C7 (complement C7)
- CXCL13 (C-X-C motif chemokine ligand 13)
- GUCY1A1 (guanylate cyclase 1 soluble subunit alpha 1)
- H2AC19 (H2A clustered histone 19)
- H2AC6 (H2A clustered histone 6)
- H2BC12 (H2B clustered histone 12)
- H2BC13 (H2B clustered histone 13)
- H2BC14 (H2B clustered histone 14)
- H2BC15 (H2B clustered histone 15)
- KRT19 (keratin 19)
- LGR5 (leucine rich repeat containing G protein-coupled receptor 5)
- MARCKSL1 (MARCKS like 1)
- PBXIP1 (PBX homeobox interacting protein 1)
- PDLIM1 (PDZ and LIM domain 1)
- PTPN3 (protein tyrosine phosphatase non-receptor type 3)
- SYT1 (synaptotagmin 1)
- TMPRSS6 (transmembrane serine protease 6)
- TRAK2 (trafficking kinesin protein 2)

Signature: StemCell_Moreno05_21genes
Table 3. Molecular classification of nonfunctional tumors by subtype by gene expression profile analysis
